Organism: Homo sapiens
Source: ChEA3 tissue library, muscle
Content: genes co-expressed with the factor in samples of this tissue

Co-expressed genes (300):
ARHGAP12, HCFC2, ZHX3, TACC1, GPSM2, SNX29, PARD3B, DST, MEGF9, PCDHGB1, CD302, ESYT2, TEAD1, RBL2, PCDHGB2, VGLL3, PTPN11, DPYD, SLC9A9, CEP112, CDC42BPA, CREBRF, SGCD, PRUNE2, ANKRD10,
REV3L, FCHO2, BORCS5, GFRA1, PCDHGB3, PHC3, ZNF528, KANK2, KLF12, TRIM38, ANKRD28, ZBTB20, BNIP2, SLC35F5, TBC1D12, ZNF510, FOXO3, VSTM4, CPED1, RUFY3, PRXL2C, ROCK2, EML1, PCDHGA9, FMN1,
GIT2, ATG2B, FNIP1, MAP3K2, GASK1B, FAM20B, ARHGAP10, DOCK9, CRYBG3, TMEM47, EOGT, VCPIP1, CPLANE1, STARD13, CHST15, VPS13C, KIF13B, ERBIN, CTSO, EFR3A, DNAJC13, FGD4, APPL2, TRAK2, MAP3K5,
CYLD, ARFGEF1, MLH3, APC, HOOK3, NR3C1, FBXO30, ARHGEF12, AHNAK, SAV1, PURA, GBP2, SPIDR, CNOT6L, PCDHGA1, MSI2, CYBRD1, SCN7A, BNC2, MTURN, RASA1, VPS26C, HACD4, SYNPO2, CHMP3,
INPP4B, JMY, WDFY3, STXBP5, PDE5A, MFSD6, RELL1, TMTC1, LMBRD2, KIAA1614, TBC1D2B, ANKRD12, PTPRG, SPAG9, SOS1, JCAD, DIRC3, SECISBP2L, POLK, ANKDD1A, JAM2, DSTYK, VSIR, ANGPTL2, STAG1,
ZFP91, CHD9, UBR5, RUFY2, RBPJ, MYCBP2, INO80, NIN, TPP2, PCDHB7, SNX19, TOR1AIP1, TAOK3, ABLIM3, PCDHGA5, KIAA0513, BAG2, RAB30, DHFR2, ADAMTS5, USP32, SACS, STAT2, XG, TRAPPC11,
GRIA1, FAXDC2, LAMA2, ERCC6L2, KRIT1, IL16, FOXN2, RAB11FIP1P1, ZNF236, PLXNC1, RAPGEF6, SETD7, ELK4, SYNE1, SNX1, ZEB2, EVC, LMO7, SNTB2, SPG11, SERINC1, EGLN3P1, DIAPH2, MYO9A, ICE1,
ZBTB38, BRD10, STOM, TENT2, FMNL1, PURB, BLTP1, QTMAN, DNAJB4, LPAR6, CCDC39, CASS4, BIVM-ERCC5, CYP2U1, MAN1A2, GPATCH2L, AOX1, USP40, TAF1, KLHL36, DENND4C, ANKRD13A, LSP1, ZNF106, SBF2,
CYRIA, CTDSPL, SASH1, SVEP1, DENND4A, LPAR1, CLIC2, ASH1L, PIK3CA, PTPN14, VAMP4, ZBED6, CARF, XRN1, PTGFR, MKLN1, SAMD8, SERPINF1, APLF, CYTH3, TULP4, ZNF148, LNX1, C14orf132, AR,
WASHC4, PCDHB12, MACF1, ZNF248, WDR7, NFIA, ZKSCAN1, LRRN4CL, AC069368.3, ABHD5, ZNF407, RNF169, ZNF577, BICRAL, IRAG1, ZNF782, CCBE1, LRRC18, MAP3K4, TRPM7, PCF11, AC013264.1, TTLL7, USP34, PIK3IP1,
TBC1D5, EHBP1, BLTP3B, INSYN2A, ARB2A, DMXL1, ANKRD44, KCTD18, PLEKHO2, ASB5, MBNL1, PALLD, MYLK, KIF5B, CEP350, VPS13B, ZNF441, NBN, IFFO1, FBXL3, TMT1A, TRMT5, NFE2L2, CREBL2, INVS,
N4BP2L2, ARNT, TEP1, ZNF573, ARHGAP21, FOXP2, C2, THSD1, GTF2A1, SNX18, SORT1, CD109, BIRC6, CD82, MEGF10, ZNF558, OMG, TANK, ATRX, EPG5, KCNMA1, RABGEF1, ATG14, LRIG3, SNX13

Transcription factor: ZEB1 (zinc finger E-box binding homeobox 1)
